Organism: Rattus norvegicus
Source: Rat Genome Database disease ontology annotations
Evidence codes: ISO sequence orthology

Genes annotated directly (1):
- Liph (lipase H): ISO from CTD PMID:23066499; ISO from ClinVar PMID:25741868

Further genes annotated to more specific terms (5):
- Dsp (desmoplakin)
- Kank2 (KN motif and ankyrin repeat domains 2)
- Krt25 (keratin 25)
- Snrnp48 (small nuclear ribonucleoprotein U11/U12 subunit 48)
- Tuft1 (tuftelin 1)

Disease: familial woolly hair syndrome
A hair disease characterized by fine and tightly curled hair that grows slowly and stops growing after a few inches with hair shafts that display trichorrhexis nodosa and tapered ends.
Identifier: DOID:0111572
Synonyms: congenital woolly hair; familial wooly hair syndrome; frizzy hair syndrome; hereditary woolly hair syndrome; hereditary wooly hair syndrome; woolly hair
Parent terms: is a hair disease
Child terms with annotated genes: palmoplantar keratoderma and woolly hair (4); Autosomal Recessive Woolly Hair (1)
